# Abnormal pleura morphology

Organism: Homo sapiens
Source: Human Phenotype Ontology gene annotations

An abnormality of the pulmonary pleura, the thin, transparent membrane which covers the lungs and lines the inside of the chest walls.

Genes with this phenotype in their diseases (14):
- BAP1 (BRCA1 associated deubiquitinase 1): Pleural mesothelioma (ORPHA:50251, frequent)
- BTNL2 (butyrophilin like 2): Sarcoidosis (ORPHA:797, frequent)
- CD28 (CD28 molecule): Sézary syndrome (ORPHA:3162, occasional)
- CTLA4 (cytotoxic T-lymphocyte associated protein 4): Sézary syndrome (ORPHA:3162, occasional)
- ELP1 (elongator acetyltransferase complex subunit 1): Familial dysautonomia (ORPHA:1764, occasional)
- FLCN (folliculin): Familial spontaneous pneumothorax (ORPHA:2903, very frequent)
- GPKOW (G-patch domain and KOW motifs): Lethal intrauterine growth restriction-cortical malformation-congenital contractures syndrome (ORPHA:2570, occasional)
- GUSB (glucuronidase beta): Mucopolysaccharidosis type 7 (ORPHA:584, very frequent)
- HLA-B (major histocompatibility complex, class I, B): Giant cell arteritis (ORPHA:397, occasional); Stevens-Johnson syndrome (ORPHA:36426, occasional); Reactive arthritis (ORPHA:29207, frequent)
- HLA-DRB1 (major histocompatibility complex, class II, DR beta 1): Giant cell arteritis (ORPHA:397, occasional); Sarcoidosis (ORPHA:797, frequent)
- IKZF1 (IKAROS family zinc finger 1): Stevens-Johnson syndrome (ORPHA:36426, occasional)
- P4HA2 (prolyl 4-hydroxylase subunit alpha 2): Giant cell arteritis (ORPHA:397, occasional)
- PTPN22 (protein tyrosine phosphatase non-receptor type 22): Giant cell arteritis (ORPHA:397, occasional)
- TNFRSF1B (TNF receptor superfamily member 1B): Sézary syndrome (ORPHA:3162, occasional)

Further genes annotated to more specific terms (181):
CEACAM6, THSD4, UBAC2, EPHB4, LOX, MDFIC, ALG14, NOD2, IL6, SCN4A, ADAMTS3, MYH11, CD46, PLVAP, CCR2, SPINK1, TREX1, KIF11, CLCA4, ACTA1, BCL2, DNASE1L3, SOX18, ATP6V1E1, GAA,
LZTR1, WARS2, SERPINF2, IL12A-AS1, IRAK1, ITK, COL3A1, MEFV, SMAD3, LAMB3, RIT1, FOXF1, SERPINA1, MAP2K1, CYBB, HFE, SLC31A1, PRTN3, PLD4, STAT4, DZIP1L, SFTPC, FSHR, TLR4, CBL,
MYD88, DSE, DDR2, CLPB, FBLN5, TGFB1, SLC34A2, NAB2, SEC61A1, IFNGR1, TSC2, FBN1, PRDM10, CARD10, FCGR2B, GCLC, SLC6A14, EIF2AK4, ELN, IGH, ENG, TNF, IFIH1, ABL1, EXT1,
BRAF, IL12A, SLC9A3, SCARB2, KLRC4, HLA-DPB1, CCR1, TSC1, PRSS1, EDNRA, VPS51, STX1A, FAT4, CD4, CAV1, KCNN4, STAT6, FBXO11, CTRC, NHEJ1, IRF4, NEXN, DICER1, B3GALT6, MTO1,
KEAP1, C4A, TGFBR1, TNFRSF1A, DCTN4, SPP1, NRAS, FOXC2, SLC11A1, FAS, USP18, ZNFX1, SMAD4, MIF, FCGR2A, PRKAG2, ACTN4, TGFB2, STAT3, PKHD1, PRKG1, ERAP1, TAPT1, CFI, GPR35,
SFTPB, CHST14, CCBE1, EFEMP2, FOXE3, LYST, LAMC2, TGFB3, CYBC1, LACC1, HMOX1, MFAP5, CFTR, NR1H4, BMP2, RAI1, LTBP1, GSTM3, HEY2, ZFPM2, MAT2A, DNASE1, MST1, BCL6, SLC25A24,
CALCRL, MAU2, HELLPAR, IPO8, PRSS2, PRG4, DST, TXNDC15, SLC26A9, BLTP1, ADAMTS2, CCND1, LAMA3, IL10, ACTA2, CEACAM3, TGFBR2, EXT2, HRAS, DEF6, IL23R, SAT1, HLA-DPA1, CFH, AGR2,
MYLK, PTPN11, SMAD2, PIEZO1, TCF4, SEMA4D

Identifier: HP:0002103
Synonyms: Abnormality of the pleura
Parent terms: is a Abnormal lung morphology
Child terms with annotated genes: Pleuritis (29); Pneumothorax (81); Pleural effusion (99); Pleural lymphangiectasia (1); Hemothorax (6); Pleural thickening (4); Abnormal pulmonary fissure morphology (1); Neoplasia of the pleura (4)
